GO term: RNA polymerase inhibitor activity
Species: Macaca mulatta
Database: Gene Ontology annotations
Description: Binds to and stops, prevents or reduces the activity of RNA polymerase.
Identifier: GO:0140870
Parent terms: is a enzyme inhibitor activity
Aspect: molecular function
Evidence codes: IEA electronic annotation

Genes annotated directly (2):
- PPP1R15A (protein phosphatase 1 regulatory subunit 15A): enables, IEA
- UVSSA (UV stimulated scaffold protein A): enables, IEA

Genes annotated directly: contributes to, IEA (6):
SUPT5H NELFB NELFE NELFCD SUPT4H1 NELFA
